Organism: Saccharomyces cerevisiae S288C
Source: Alliance of Genome Resources disease annotations
Evidence codes: IEA electronic annotation; IMP mutant phenotype; ISS sequence or structural similarity

Associated genes (17):
- ARC40 (Arc40p): implicated via orthology, IEA based on ARPC1B (Hsa)
- ATG7 (Atg7p): implicated via orthology, IEA based on Atg7 (Mmu)
- BAS1 (Bas1p): implicated via orthology, IEA based on Mybl2 (Mmu)
- DAL80 (Dal80p): implicated via orthology, IEA based on GATA2 (Hsa) | marker via orthology, IEA based on GATA2 (Hsa)
- EST2 (telomerase reverse transcriptase): marker via orthology, IEA based on TERT (Hsa)
- GAT1 (Gat1p): marker via orthology, IEA based on GATA1 (Hsa), GATA2 (Hsa); IEA based on GATA1 (Hsa) | implicated via orthology, IEA based on Gata1 (Mmu); IEA based on GATA2 (Hsa)
- GTT2 (glutathione transferase GTT2): implicated via orthology, IEA based on GSTT1 (Hsa)
- GZF3 (Gzf3p): marker via orthology, IEA based on GATA1 (Hsa); IEA based on GATA1 (Hsa), GATA2 (Hsa) | implicated via orthology, IEA based on GATA2 (Hsa); IEA based on Gata1 (Mmu)
- HSH155 (U2 snRNP complex subunit HSH155): implicated, IMP PMID:28062854; ISS based on SF3B1 (Hsa) PMID:28062854 | implicated via orthology, IEA based on SF3B1 (Hsa), Sf3b1 (Mmu)
- IDP1 (isocitrate dehydrogenase (NADP(+)) IDP1): implicated via orthology, IEA based on IDH1 (Hsa)
- IDP2 (isocitrate dehydrogenase (NADP(+)) IDP2): implicated via orthology, IEA based on IDH1 (Hsa)
- IDP3 (isocitrate dehydrogenase (NADP(+)) IDP3): implicated via orthology, IEA based on IDH1 (Hsa)
- MIP1 (DNA-directed DNA polymerase gamma MIP1): implicated via orthology, IEA based on Polg (Mmu)
- PLC1 (phosphatidylinositol phospholipase C): implicated via orthology, IEA based on PLCB1 (Hsa) | marker via orthology, IEA based on PLCB1 (Hsa)
- PRP8 (U4/U6-U5 snRNP complex subunit PRP8): implicated, IMP PMID:24781015; ISS based on PRPF8 (Hsa) PMID:24781015
- RAD3 (TFIIH/NER complex ATP-dependent 5'-3' DNA helicase subunit RAD3): implicated via orthology, IEA based on ERCC2 (Hsa)
- STE4 (G protein subunit beta): implicated via orthology, IEA based on GNB1 (Hsa)

Further genes annotated to more specific terms (15):
- CCA1 (tRNA adenylyltransferase)
- HEM1 (5-aminolevulinate synthase)
- GPI16 (GPI-anchor transamidase subunit GPI16)
- ECM10 (Hsp70 family ATPase ECM10)
- ATM1 (ATP-binding cassette Fe/S cluster precursor transporter ATM1)
- NAM2 (leucine--tRNA ligase NAM2)
- SPT14 (phosphatidylinositol N-acetylglucosaminyltransferase SPT14)
- SSC1 (Hsp70 family ATPase SSC1)
- SFA1 (bifunctional alcohol dehydrogenase/S-(hydroxymethyl)glutathione dehydrogenase)
- JAC1 (J-type chaperone JAC1)
- PUS2 (pseudouridine synthase PUS2)
- MSY1 (tyrosine--tRNA ligase MSY1)
- HEM25 (Hem25p)
- PUS1 (pseudouridine synthase PUS1)
- GRX5 (monothiol glutaredoxin GRX5)

Disease: myelodysplastic syndrome
A bone marrow cancer that is characterized by under production of white blood cells, red blood cells and platelets.
Identifier: DOID:0050908
Synonyms: dysmyelopoietic syndrome; dysmyelopoietic syndromes; hematopoetic myelodysplasia; hematopoetic myelodysplasias; MDS; myelodysplastic syndromes
Parent terms: is a syndrome; is a bone marrow cancer
Child terms with annotated genes: paroxysmal nocturnal hemoglobinuria (2); AMED syndrome (1); Refractory Anemia (12)
